Organism: Escherichia coli K-12
Source: Gene Ontology annotations
Aspect: biological process
Evidence codes: IBA biological aspect of ancestor; IDA direct assay; IEA electronic annotation; IEP expression pattern; NAS non-traceable author statement

Genes annotated directly (12):
- acnB (AcnB): acts upstream of or within, IDA PMID:10589714
- EF-P: involved in, IEA
- EfpL: involved in, IEA
- ihfA (integration host factor subunit alpha): involved in, NAS PMID:29267885; IEA
- ihfB (integration host factor subunit beta): involved in, NAS PMID:29267885; IEA
- rmf (ribosome modulation factor): involved in, IEA
- rplA (50S ribosomal subunit protein L1): involved in, IBA
- rplD (50S ribosomal subunit protein L4): involved in, IBA
- secM: involved in, IDA PMID:15302932
- thiC (phosphomethylpyrimidine synthase): involved in, IEP PMID:38864595
- thrS (threonine--tRNA ligase): acts upstream of or within, IDA PMID:6325425
- uof (RyhB-regulated fur leader peptide): acts upstream of or within, IDA PMID:17268550

Complexes and other annotated entities (2):
- Integration host factor complex: involved in, NAS PMID:29267885
- 50S large ribosomal subunit: involved in, IEA

Further genes annotated to more specific terms (39):
accD, csrA, deaD, ettA, hfq, higB, hpf, ibpA, lepA, lit, miaA, mnmE, mnmG, mqsR, prfC, raiA, ratA, rbbA, relE, rfaH, rplJ, rplM, rplT, rplY, rpmE,
rpsA, rpsD, rpsG, rsfS, selA, selB, speFL, valS, yafO, yeaK, yebC, yeeN, yigZ, yoeB

GO term: regulation of translation
Any process that modulates the frequency, rate or extent of the chemical reactions and pathways resulting in the formation of proteins by the translation of mRNA or circRNA.
Identifier: GO:0006417
Synonyms: regulation of protein anabolism; regulation of protein biosynthesis; regulation of protein formation; regulation of protein synthesis
Parent terms: is a post-transcriptional regulation of gene expression; is a regulation of protein metabolic process
Regulates: regulates translation
Child terms with annotated genes: regulation of translational initiation (10); regulation of translational elongation (8); regulation of translational termination (1); translational readthrough (2); negative regulation of translation (27); regulation of translation in response to stress (3); positive regulation of translation (11); regulation of translation, ncRNA-mediated (1); regulation of cytoplasmic translation (4)
